CYYR1 (Homo sapiens): relations recorded in curated interaction databases

CYYR1 interacts with GOPC (BioGRID) [PMID 26186194, 33961781]; MAGI1 (IntAct/BioGRID) [PMID 26186194, 28514442, 33961781]; NEDD4 (BioGRID) [PMID 33961781]; NEDD4L (BioGRID) [PMID 33961781]; PTPRF (BioGRID) [PMID 33961781]; WWOX (BioGRID) [PMID 33961781]; YAP1 (IntAct/BioGRID) [PMID 26186194, 28514442, 33961781].